negative regulation of adipose tissue development
Rattus norvegicus, Gene Ontology annotations

Any process that stops, prevents or reduces the frequency, rate or extent of adipose tissue development.

Identifier: GO:1904178
Synonyms: down regulation of adipose tissue development; down-regulation of adipose tissue development; downregulation of adipose tissue development
Parent terms: is a negative regulation of developmental process; is a negative regulation of multicellular organismal process; is a regulation of adipose tissue development
Regulates: negatively regulates adipose tissue development
Aspect: biological process
Evidence codes: IEA electronic annotation; IMP mutant phenotype; ISO sequence orthology; ISS sequence or structural similarity

Genes annotated directly (5):
- Inhbe (inhibin subunit beta E): involved in, ISS; ISO
- Klf7 (KLF transcription factor 7): involved in, IEA; ISO
- Lmna (lamin A/C): involved in, IMP PMID:22119912
- Pou4f2 (POU class 4 homeobox 2): involved in, IEA; ISO
- Spi1 (Spi-1 proto-oncogene): involved in, IEA; ISO

Genes annotated directly: involved in, ISO (4):
Mir138-2 Parp1 Mir138-1 Sirt1
